# SLAZINIC ACID

Organism: Homo sapiens
Source: DGIdb

Targets (21):
- APBA1 (amyloid beta precursor protein binding family A member 1): DTC
- APEX1 (apurinic/apyrimidinic endodeoxyribonuclease 1): DTC
- BAZ2B (bromodomain adjacent to zinc finger domain 2B): DTC
- CACNA1B (calcium voltage-gated channel subunit alpha1 B): DTC
- FEN1 (flap structure-specific endonuclease 1): DTC
- KAT2A (lysine acetyltransferase 2A): DTC
- KDM4A (lysine demethylase 4A): DTC
- KDM4E (lysine demethylase 4E): DTC
- L3MBTL1 (L3MBTL histone methyl-lysine binding protein 1): DTC
- MAPT (microtubule associated protein tau): DTC
- PIN1 (peptidylprolyl cis/trans isomerase, NIMA-interacting 1): DTC
- PLK1 (polo like kinase 1): DTC
- POLB (DNA polymerase beta): DTC
- POLH (DNA polymerase eta): DTC
- POLI (DNA polymerase iota): DTC
- POLK (DNA polymerase kappa): DTC
- RECQL (RecQ like helicase): DTC
- TDP1 (tyrosyl-DNA phosphodiesterase 1): DTC
- THRB (thyroid hormone receptor beta): DTC
- VDR (vitamin D receptor): DTC
- WRN (WRN RecQ like helicase): DTC
